microRNA: hsa-miR-214-3p
Species: Homo sapiens
Database: ENCORI (starBase), predicted sites supported by Argonaute CLIP-seq

Targets (3063):
AAGAB, AAK1, AASDHPPT, ABCA1, ABCA2, ABCB1, ABCB10, ABCB8, ABCC5, ABCD4, ABCE1, ABHD10, ABHD2, ABI2, ABL1, ABLIM1, ABT1, AC006030.1, AC007192.1, AC008695.1, AC008763.2, AC009133.6, AC010422.3, AC010422.5, AC010422.8,
AC011511.4, AC012184.2, AC012213.5, AC013489.1, AC022384.1, AC068946.2, AC069288.1, AC073508.2, AC093884.1, AC106886.5, AC120057.2, AC120114.4, AC124312.1, AC131160.1, AC139530.2, ACAD9, ACAT1, ACLY, ACOX1, ACP1, ACSL4, ACTN1, ACTR2, ACVR1B, ACVR2A,
ACVR2B, ACVRL1, ADAM22, ADAM23, ADAMTS1, ADAMTS19, ADAP1, ADAR, ADAT2, ADCY1, ADCY6, ADGRG1, ADGRL1, ADGRL2, ADIPOR2, ADISSP, ADRA1D, ADRB2, ADSS2, AF241726.1, AFAP1, AFMID, AGFG1, AGO1, AGO4,
AGPAT3, AGPS, AGRN, AHCY, AHCYL1, AHDC1, AHNAK, AHNAK2, AHR, AHSA1, AIDA, AIRIM, AJUBA, AK3, AK4, AKAP12, AKAP13, AKAP9, AKIRIN1, AKR1B1, AKT2, AL031708.1, AL049629.2, AL121758.1, AL136295.1,
AL136295.4, AL139300.1, AL139353.1, AL163636.1, AL358472.7, AL365205.1, AL391628.1, AL441992.2, ALB, ALDH1B1, ALDH3A2, ALDH9A1, ALG1, ALG10B, ALG3, ALG8, ALKBH5, ALPK3, ALX4, AMER1, AMFR, AMIGO1, AMMECR1L, AMOTL1, AMPD2,
ANAPC13, ANAPC5, ANKFY1, ANKIB1, ANKLE1, ANKRD11, ANKRD12, ANKRD13B, ANKRD13D, ANKRD40, ANKRD52, ANKS6, ANP32E, ANXA5, AP000944.5, AP001931.2, AP003419.1, AP1B1, AP1G1, AP1S3, AP2A1, AP2B1, AP3B1, AP3D1, AP3M1,
AP4E1, AP5Z1, APAF1, APC, APH1A, API5, APLN, APLP2, APOD, APOLD1, APP, APPL1, ARCN1, AREL1, ARF3, ARF4, ARF5, ARFGAP2, ARFGEF2, ARFGEF3, ARHGAP17, ARHGAP18, ARHGAP19, ARHGAP26, ARHGAP32,
ARHGAP35, ARHGAP5, ARHGDIA, ARHGEF10, ARHGEF11, ARHGEF12, ARHGEF2, ARID1A, ARID1B, ARID2, ARID3A, ARID3B, ARID4A, ARIH2, ARK2N, ARL1, ARL10, ARL2, ARL4C, ARL6IP1, ARL6IP6, ARL8B, ARMC5, ARMH3, ARNT,
ARNT2, ARPC5L, ARPP19, ARPP21, ARRDC4, ARSB, ARSJ, ARVCF, ASAH1, ASAP1, ASB1, ASB13, ASH1L, ASIC1, ASNSD1, ASPH, ASPNAT, ASXL1, ATAD2B, ATF1, ATF7, ATG12, ATG13, ATG2A, ATG4A,
ATG9A, ATIC, ATP11A, ATP11C, ATP13A2, ATP13A3, ATP1B3, ATP2A2, ATP2A3, ATP2B1, ATP2B3, ATP2B4, ATP2C1, ATP5F1C, ATP5MF, ATP6V0B, ATP6V0D1, ATP6V0E1, ATP6V0E2, ATP6V1B2, ATP6V1C1, ATP6V1E1, ATP6V1F, ATP8B2, ATPAF1,
ATXN1L, ATXN7, ATXN7L3, AURKA, AVL9, B3GAT3, B4GALT1, B4GALT3, B4GALT5, BACE1, BACE2, BAG1, BAIAP2, BAMBI, BAP1, BATF3, BAX, BAZ1B, BAZ2A, BAZ2B, BBC3, BBX, BCAM, BCAP31, BCAR1,
BCL11A, BCL2, BCL2L1, BCL2L11, BCL2L13, BCL2L2, BCL2L2-PABPN1, BCL6, BCL7A, BCL7B, BCL9L, BCLAF1, BET1L, BHLHE40, BIN1, BIRC5, BLCAP, BLOC1S5-TXNDC5, BLOC1S6, BMP2, BMPR1A, BNIP2, BOLA3, BORCS6, BORCS8,
BPNT2, BRD1, BRD8, BRF2, BRI3, BRINP1, BRMS1, BRPF1, BRPF3, BRSK2, BRWD1, BSDC1, BSG, BSN, BTBD1, BTBD3, BTBD7, BTG2, BTLA, BTN3A1, BTN3A2, BTN3A3, C11orf58, C19orf12, C19orf47,
C1orf210, C1orf226, C1R, C21orf91, C22orf39, C2CD2, C2orf42, C2orf68, C5orf15, C5orf24, C6orf120, C6orf62, C6orf89, C8orf33, CA12, CA2, CA8, CAB39, CACFD1, CACNA1E, CACNA2D1, CACUL1, CADM1, CADM3, CALB2,
CALCOCO2, CALD1, CALM1, CALM2, CALM3, CALU, CAMK2A, CAMK2G, CAMKK2, CAMSAP1, CAMSAP3, CANT1, CAP1, CAPNS1, CAPRIN1, CAPZA1, CARD19, CARHSP1, CARM1, CARS1, CASC3, CASK, CASKIN1, CAVIN1, CAVIN2,
CBFA2T2, CBFA2T3, CBFB, CBL, CBLB, CBR1, CBX2, CBX3, CBX4, CBX6, CBX7, CCAR1, CCDC12, CCDC167, CCDC174, CCDC28A, CCDC47, CCDC50, CCDC59, CCDC6, CCDC68, CCDC71L, CCDC78, CCDC88C, CCDC97,
CCDC9B, CCL22, CCND2, CCND3, CCNF, CCNG1, CCNL2, CCNT1, CCNT2, CCR7, CCSAP, CCT7, CD151, CD164, CD276, CD37, CD47, CD48, CD59, CD93, CD99L2, CDC14A, CDC14B, CDC23, CDC25A,
CDC25B, CDC37, CDC37L1, CDC42, CDC42BPA, CDC42BPB, CDC42EP1, CDC42EP2, CDC42EP3, CDC42SE1, CDC50A, CDCA4, CDCA5, CDCA7L, CDCA8, CDH1, CDH11, CDIN1, CDIPT, CDK10, CDK11A, CDK12, CDK16, CDK17, CDK19,
CDK2, CDK5R1, CDK6, CDK9, CDKN1A, CDKN2A, CDKN2D, CDS1, CDS2, CDV3, CEBPZOS, CELF1, CELF2, CELF3, CELSR2, CELSR3, CEMIP, CEMIP2, CEP170B, CEP43, CEP72, CEP85, CERK, CERS1, CERS6,
CFAP54, CFAP97, CGGBP1, CH25H, CHAC1, CHD1L, CHD2, CHD9, CHIC1, CHKA, CHML, CHMP4B, CHMP7, CHP1, CHPF, CHRM1, CHST14, CHST15, CHST3, CHUK, CIAO1, CIAPIN1, CIPC, CISD2, CIT,
CITED4, CIZ1, CKAP5, CKB, CLASP1, CLCN3, CLCN4, CLCN7, CLDN1, CLDN4, CLDN5, CLDN6, CLIC4, CLINT1, CLIP1, CLN8, CLNS1A, CLOCK, CLSTN1, CLSTN3, CLTC, CLU, CLUH, CMPK1, CMTM4,
CMTR1, CNIH1, CNN2, CNNM2, CNNM3, CNOT12, CNOT2, CNOT6L, CNOT7, CNOT9, CNPPD1, COA7, COBLL1, COG2, COL12A1, COL1A1, COL1A2, COL4A2, COL4A5, COL4A6, COL6A1, COL6A3, COL8A1, COLGALT1, COMMD7,
COMT, COPS7A, COPS7B, COPZ1, COQ8A, COQ8B, CORO1C, COX10, COX15, CPA4, CPD, CPEB2, CPEB3, CPEB4, CPNE3, CPOX, CPSF4, CPSF7, CRACR2B, CRAMP1, CRAT, CREB3L2, CREBL2, CREBZF, CRIP2,
CRK, CRKL, CRTC2, CRTC3, CS, CSF1, CSNK1A1, CSNK1G2, CSNK1G3, CSNK2A1, CSRNP3, CSTPP1, CTBP1, CTBP2, CTCF, CTDSP1, CTDSP2, CTDSPL, CTDSPL2, CTNNA1, CTNNB1, CTNNBIP1, CTNND1, CTSB, CTSF,
CTSS, CTTN, CTTNBP2, CUL2, CUL4A, CX3CL1, CXXC5, CYB561, CYB561A3, CYB561D1, CYB5B, CYFIP2, CYLD, CYP26B1, CYP27B1, CYP27C1, CYP3A5, CYREN, CYRIB, CYSTM1, D2HGDH, DAG1, DAGLA, DAP, DAPK1,
DAPK3, DBNDD1, DBNDD2, DBNL, DCAF10, DCAF16, DCAF7, DCAKD, DCBLD1, DCP2, DCTN1, DCTN4, DCTN5, DCUN1D1, DCUN1D4, DDHD2, DDI2, DDIAS, DDX17, DDX18, DDX19A, DDX47, DDX52, DDX54, DDX6,
DEGS1, DEK, DENND10, DENND11, DENND1A, DENND2B, DENR, DERA, DERL1, DESI1, DET1, DFFA, DGCR2, DGCR6L, DGKD, DGKE, DHCR7, DHRS2, DHX30, DHX33, DHX36, DHX37, DIAPH1, DICER1, DIDO1,
DIPK2B, DLG1, DLG3, DLL1, DLX1, DMWD, DMXL2, DNAJA1, DNAJA3, DNAJB1, DNAJB12, DNAJB4, DNAJB5, DNAJB6, DNAJB9, DNAJC10, DNAJC16, DNAJC24, DNAJC25-GNG10, DNAJC5, DNAJC6, DNASE1L1, DNHD1, DNM1L, DNMBP,
DNPH1, DOCK1, DOCK3, DOCK4, DOCK5, DOCK9, DOK4, DOLPP1, DORIP1, DOT1L, DPAGT1, DPH1, DPP8, DPP9, DPYSL5, DSG2, DST, DTD2, DTNA, DTX3L, DTX4, DUS1L, DUS4L-BCAP29, DUSP14, DUSP16,
DUSP2, DUSP3, DUSP5, DVL1, DVL3, DYNLT3, DYRK2, DZIP1, DZIP1L, E2F2, E2F3, E2F4, E2F7, E2F8, EBP, ECEL1, ECSCR, ECT2, EDA, EDA2R, EDARADD, EDC3, EDF1, EDN1, EED,
EEF1A1, EEFSEC, EEIG1, EFCAB14, EFHD1, EFNA3, EFNA4, EFNB1, EFNB2, EFTUD2, EGFL7, EGLN2, EGLN3, EHD2, EIF1AD, EIF1AX, EIF2AK1, EIF2AK2, EIF4A3, EIF4EBP2, EIF4G1, EIF4G3, EIF4H, EIF6, ELAPOR2,
ELAVL1, ELF4, ELL, ELMOD1, ELOA, ELOVL5, ELOVL6, ELP6, EMB, EMC4, EMILIN3, EML3, EMP1, EMP2, EMP3, EN2, ENAH, ENC1, ENDOD1, ENG, ENOX2, ENSA, ENTPD4, ENTPD5, ENTPD6,
ENTR1, ENTREP3, EPB41L1, EPB41L5, EPC1, EPHA2, EPHA5, EPPK1, ERBB2, ERC1, ERCC2, ERCC4, ERCC6, ERG, ERG28, ERGIC1, ERGIC2, ERMP1, ERO1A, ERP29, ERRFI1, ESPL1, ESR1, ESRP1, ESRRA,
ESYT2, ETF1, ETFRF1, ETS1, ETV1, ETV5, EVI5, EVL, EXOC2, EXOC4, EXOC7, EXTL3, EZH1, EZR, FAABTP, FAAP100, FADD, FADS1, FADS2, FAF2, FAM107A, FAM107B, FAM120A, FAM133B, FAM135A,
FAM168A, FAM171B, FAM193B, FAM199X, FAM20B, FAM219A, FAM219B, FAM222B, FAM234A, FAM234B, FAM32A, FAM53C, FAM91A1, FARSA, FASN, FASTK, FAT3, FAT4, FBLN1, FBXL19, FBXL2, FBXL20, FBXL5, FBXO10, FBXO11,
FBXO16, FBXO21, FBXO22, FBXO31, FBXO41, FBXO44, FBXW11, FBXW7, FDXR, FECH, FEM1A, FGD6, FGF2, FGFBP1, FGFR1, FGFR1OP2, FGFR3, FGFR4, FGFRL1, FHIP2B, FHL1, FIGN, FIS1, FKBP10, FKBP1A,
FKBP1C, FKBP5, FKBP9, FKTN, FLNA, FLOT2, FLYWCH1, FMNL2, FMNL3, FN3KRP, FNBP1, FNDC3A, FNDC3B, FNIP1, FNTA, FOSB, FOSL2, FOXF1, FOXJ3, FOXK1, FOXK2, FOXM1, FOXN3, FOXO1, FOXO3,
FOXRED2, FRMD6, FRS2, FRY, FSCN1, FSD1, FTO, FUBP1, FUNDC2, FUT1, FYCO1, FZD3, FZD4, FZD5, FZR1, G3BP2, G6PD, GABARAP, GABARAPL1, GABPB2, GABRA4, GAK, GALNT1, GALNT2, GALNT4,
GALNT7, GAN, GANAB, GARRE1, GATA2, GATAD2B, GATD1, GBF1, GCC1, GCC2, GCHFR, GCNT3, GDF1, GDF7, GDI1, GDI2, GEMIN7, GET4, GFAP, GFOD1, GGA2, GGA3, GHITM, GID4, GID8,
GIGYF1, GINS3, GINS4, GIPC1, GIT2, GJA1, GLIPR2, GLS, GLT8D1, GLUD1, GLYCTK, GNAI2, GNAL, GNB1, GNE, GNG10, GNG12, GNG7, GNS, GOLGA1, GOLGA2, GOLGA3, GOLGA4, GOLGB1, GOLM1,
GOLPH3L, GOLT1B, GORASP2, GOSR1, GPAM, GPAT4, GPATCH8, GPC1, GPD1L, GPR107, GPR157, GPR180, GPR6, GPR63, GPSM1, GPX1, GPX4, GRAMD1A, GRAMD2A, GRAMD2B, GRAMD4, GRB10, GRB2, GRB7, GRHL2,
GRIA3, GRIN1, GRK2, GRK3, GRK6, GRM5, GRN, GRPEL2, GSE1, GSK3B, GTF2A1, GTF2F1, GTF3C3, GTF3C4, GTPBP1, GXYLT1, GYG2, H2AC4, H2AC6, H2AZ2, H3-3B, HACD3, HADH, HAGH, HAND1,
HAPSTR1, HAS2, HAUS3, HAUS5, HBP1, HCFC1, HDAC1, HDAC10, HDAC5, HDAC9, HDGF, HDHD5, HDLBP, HEATR5A, HECTD4, HEG1, HELLS, HELZ, HELZ2, HEMK1, HERPUD1, HEY1, HGH1, HGSNAT, HHEX,
HHIP, HIC2, HIF1AN, HILPDA, HIPK1, HIPK2, HIPK3, HIRA, HIVEP1, HK2, HMBS, HMCES, HMG20A, HMGA1, HMGA2, HMGB3, HMGN4, HNF4A, HNRNPA2B1, HNRNPA3, HNRNPAB, HNRNPDL, HOMER1, HOXA10, HOXB5,
HOXC10, HOXC6, HOXD13, HPS1, HPS4, HRK, HS2ST1, HSD17B10, HSP90AB1, HSP90B1, HSPA4L, HSPA8, HSPA9, HSPB1, HSPB2, HSPB2-C11orf52, HSPD1, HTRA1, HTT, HYCC1, HYOU1, IBA57, ICA1, ICA1L, ICAM1,
ICMT, ICOSLG, ID4, IDH1, IER2, IFNAR1, IFNLR1, IFRD1, IFRD2, IFT122, IFT46, IGF1R, IGF2BP3, IGFBP3, IGFBP4, IGIP, IGSF3, IKBKB, IKZF2, IL10RB, IL17RD, IL1R1, IL1RAP, IL24, IL2RB,
IL4R, IL6R, ILF3, ILRUN, IMP4, IMPA2, IMPDH1, INAFM1, INCENP, ING1, ING5, INHBB, INO80B-WBP1, INO80C, INO80E, INSIG1, INSR, INTS14, INTS2, INTS5, IP6K1, IP6K2, IPO4, IPO7, IPO8,
IPO9, IPPK, IQGAP1, IQSEC1, IRAK1, IRAK2, IRF2, IRF2BP1, IRF2BP2, IRF2BPL, IRF4, IRGQ, IRS1, IRS2, IRX3, ISCU, ITCH, ITGA6, ITGA7, ITGAV, ITGB8, ITM2B, ITM2C, ITPR1, ITPR3,
ITPRID2, ITPRIP, JADE1, JADE2, JAG2, JAGN1, JAK1, JAM3, JCAD, JMJD1C, JMJD8, JOSD1, JPH1, JPT1, JPT2, JRK, JUNB, JUP, KANSL3, KAT8, KATNB1, KAZN, KBTBD11, KBTBD11-OT1, KCMF1,
KCNB1, KCNC2, KCNC4, KCNH2, KCNJ10, KCNJ11, KCNK1, KCNS1, KCNT2, KCTD10, KCTD12, KCTD15, KCTD17, KCTD19, KCTD3, KCTD5, KDELR2, KDM2A, KDM6A, KDM6B, KDM7A, KDR, KDSR, KHNYN, KIAA0232,
KIAA0319L, KIAA0930, KIAA1143, KIAA1671, KIF13A, KIF18B, KIF1A, KIF1B, KIF21B, KIF2A, KIF2C, KIF3B, KIF5A, KIF5B, KIFC2, KIFC3, KIRREL1, KLC1, KLC2, KLF4, KLHDC10, KLHDC3, KLHL11, KLHL12, KLHL15,
KLHL18, KLHL21, KMT2A, KMT2B, KMT2C, KMT2D, KMT5A, KMT5C, KPNA3, KPNA4, KPNA5, KPNA6, KRAS, KREMEN1, KRI1, KRT19, KRT8, KYAT3, L1CAM, L3MBTL2, LAMC1, LANCL1, LAPTM4B, LARGE1, LARP1,
LARP4B, LARS2, LASP1, LATS1, LATS2, LCOR, LDB1, LDLRAD4, LDLRAP1, LDOC1, LETM1, LETMD1, LFNG, LGALS8, LGALSL, LIMA1, LIMD1, LIMK2, LIN28B, LIN7C, LINGO1, LIPG, LIPH, LMAN2, LMAN2L,
LMBR1, LMBR1L, LMNA, LMNB2, LMOD1, LMTK2, LMX1B, LNPEP, LONP1, LONP2, LONRF1, LPCAT1, LPGAT1, LPIN2, LPP, LRATD2, LRCH3, LRCH4, LRP8, LRPPRC, LRRC1, LRRC14, LRRC3, LRRC32, LRRC47,
LRRC59, LRRC61, LRRFIP2, LRRTM2, LRSAM1, LSM11, LSM12, LSM14B, LSM4, LSM7, LSS, LTBP3, LUC7L, LUZP1, LY6E, LYAR, LYNX1, LYPD3, LYPLA1, LYRM7, LYSMD1, LYSMD2, M6PR, MACC1, MACF1,
MACIR, MADD, MAEA, MAF1, MAFF, MAFG, MAFK, MAGEE1, MAK16, MAML1, MAMSTR, MAN2A2, MAN2B1, MANBAL, MANEA, MAP1A, MAP2K1, MAP2K2, MAP2K3, MAP2K4, MAP2K7, MAP3K11, MAP3K2, MAP3K21, MAP3K4,
MAP3K9, MAP4, MAP6D1, MAP7, MAP9, MAPK1, MAPK3, MAPK8, MAPKAPK2, MAPKAPK3, MAPKAPK5, MAPKBP1, MAPRE1, MARCHF6, MARCHF7, MARK2, MARK4, MARS1, MARVELD1, MAST4, MASTL, MAT2B, MATCAP2, MAU2, MAZ,
MBD3, MBD6, MBNL1, MBOAT2, MCC, MCCC2, MCF2L, MCFD2, MCL1, MCM2, MCM5, MCM7, MCRS1, MCU, MDM2, MEAF6, MECOM, MECP2, MED1, MED10, MED11, MED20, MED22, MED24, MED28,
MED7, MED9, MEF2A, MEF2D, MEGF9, MESD, METTL1, MFGE8, MFN2, MGAT1, MGAT4A, MGLL, MGRN1, MGST1, MGST2, MIA-RAB4B, MIB1, MICU1, MID1, MIDEAS, MIDN, MIEF1, MIEF2, MIEN1, MIER3,
MIMS2, MINDY2, MINK1, MKLN1, MKNK1, MKNK2, MKRN1, MLLT1, MLLT10, MLLT6, MLPH, MLX, MLXIP, MMD, MME, MMGT1, MMP16, MMP2, MMP3, MMS19, MN1, MNT, MOB3A, MOBP, MOCOS,
MON2, MOV10, MPC1, MPDU1, MPI, MPP7, MPZL1, MPZL3, MREG, MRM2, MROH7-TTC4, MRPL19, MRPL35, MRPL37, MRPL42, MRPL43, MRPL48, MRPS12, MRPS2, MRPS25, MRPS26, MRPS34, MRPS35, MRTFB, MSANTD3,
MSH6, MSI2, MSN, MST1R, MT1E, MT2A, MT3, MTA3, MTAP, MTARC1, MTCL1, MTCL2, MTF1, MTF2, MTFR1L, MTHFR, MTMR1, MTMR12, MTMR2, MTMR3, MTMR4, MTMR6, MTOR, MTPAP, MTPN,
MTSS2, MTTP, MTUS1, MUC5B, MVB12B, MVP, MXD3, MXD4, MXI1, MXRA7, MYCBP2, MYCN, MYDGF, MYEF2, MYH9, MYL6, MYLK, MYO10, MYO18A, MYO1C, MYO1D, MYO5A, MYPOP, MYRF, MYT1L,
MZB1, MZT1, N4BP1, NAA15, NAA20, NAA25, NAA30, NAA50, NAA60, NACC1, NADK, NADSYN1, NAGA, NAMPT, NANOS1, NAP1L4, NAPA, NAT10, NAV1, NBR1, NCAM1, NCAM2, NCKAP1, NCKIPSD, NCOA3,
NCOR2, NCS1, NDEL1, NDRG3, NDRG4, NDST1, NDUFA10, NDUFA2, NDUFAF3, NDUFAF4, NDUFAF8, NDUFB10, NDUFC2, NDUFS5, NDUFS8, NDUFV3, NECAP1, NECAP2, NECTIN1, NECTIN2, NEDD4L, NEK6, NEK7, NELFA, NELFCD,
NEMP1, NEO1, NETO1, NEURL1B, NF2, NFATC2, NFATC3, NFE2L1, NFIA, NFIC, NFIX, NFS1, NHERF2, NHLRC3, NHSL1, NHSL3, NIBAN2, NIPA2, NIPSNAP1, NISCH, NKIRAS2, NKX3-1, NKX3-2, NLGN2, NMT1,
NOC2L, NOL12, NOL6, NOP16, NOTCH2, NPC2, NPEPPS, NPLOC4, NPM1, NPRL3, NPTN, NR2C2, NR3C1, NR4A1, NRARP, NRAS, NRBP1, NRDE2, NREP, NRIP1, NRN1, NRP1, NRXN3, NSD1, NSD2,
NSG1, NSMCE3, NSRP1, NSUN4, NT5DC3, NTN1, NTRK2, NUAK2, NUCB1, NUCKS1, NUDCD3, NUDT16, NUDT19, NUDT4, NUDT8, NUFIP2, NUMA1, NUP107, NUP188, NUP210, NUP43, NUP50, NUP58, NUP98, NUTF2,
NXPE3, OAS2, OAS3, OAZ2, OGDH, OGFOD2, OGFR, OGT, OLR1, ONECUT2, ORMDL3, OS9, OSBP, OSBPL10, OSBPL3, OSTM1, OTUB1, OTUD3, OTUD4, OTUD7B, OTULIN, OTX1, OVCA2, OXLD1, OXR1,
OXSM, P2RX5-TAX1BP3, P2RX6, P2RY1, P3H4, P4HTM, PABIR2, PABPC4, PABPN1, PACS1, PAFAH1B1, PAFAH1B2, PAFAH1B3, PAFAH2, PAG1, PAGR1, PAICS, PAIP2B, PAK2, PALD1, PALLD, PALM2AKAP2, PALS1, PAMR1, PAN2,
PAN3, PANK1, PANK2, PANX2, PAPPA, PARD6B, PARD6G, PARM1, PARP12, PARP14, PARP9, PATL1, PATZ1, PAWR, PAXIP1, PBRM1, PCBD2, PCBP1, PCBP2, PCDH7, PCDHGA1, PCDHGA10, PCDHGA11, PCDHGA12, PCDHGA2,
PCDHGA3, PCDHGA4, PCDHGA5, PCDHGA6, PCDHGA7, PCDHGA8, PCDHGA9, PCDHGB1, PCDHGB2, PCDHGB3, PCDHGB4, PCDHGB5, PCDHGB6, PCDHGB7, PCDHGC3, PCDHGC4, PCDHGC5, PCF11, PCGF3, PCLAF, PCMTD2, PCNX3, PCTP, PCYOX1L, PCYT1A,
PDAP1, PDCD4, PDCL, PDE3B, PDE4B, PDGFA, PDGFB, PDIA6, PDIK1L, PDLIM1, PDLIM5, PDLIM7, PDP2, PDPK1, PDPN, PDRG1, PDS5B, PDXDC1, PDXK, PEA15, PEAK1, PEBP1, PECAM1, PEDS1, PEDS1-UBE2V1,
PEG10, PELI1, PELP1, PEPD, PER2, PERP, PES1, PEX19, PEX26, PEX5, PFAS, PFKFB3, PFKFB4, PFKL, PGAP3, PGAP6, PGF, PGR, PGRMC2, PHACTR1, PHB1, PHC2, PHC3, PHF10, PHF2,
PHF5A, PHF6, PHGDH, PHLDA3, PHLPP1, PHLPP2, PHYHIP, PI4K2B, PI4KB, PIAS1, PIDD1, PIEZO1, PIGC, PIGG, PIGQ, PIGS, PIK3C2B, PIK3CB, PIK3R2, PIK3R3, PIM1, PIM3, PIN1, PIP4K2B, PIP4P1,
PIP5K1C, PISD, PITPNA, PITPNM2, PITPNM3, PKD1, PKDCC, PKIA, PKP4, PLA2G12A, PLA2G15, PLAGL2, PLBD2, PLD1, PLD3, PLEC, PLEKHA3, PLEKHB2, PLEKHG4, PLEKHH1, PLEKHO2, PLK2, PLK4, PLPP1, PLPP2,
PLPP3, PLPP6, PLPPR2, PLPPR4, PLS3, PLSCR4, PLXNA1, PLXNA2, PLXNB2, PLXNB3, PLXND1, PMEPA1, PMPCB, PNPLA2, PNPLA6, PNPO, PNRC2, POC1B-GALNT4, PODXL, PODXL2, POFUT1, POGK, POLD3, POLD4, POLDIP3,
POLE, POLE3, POLQ, POLR1A, POLR1B, POLR1C, POLR1D, POLR2A, POLR2C, POLR2G, POLR3D, POLR3E, POLR3G, POLR3H, PORCN, POU2F1, POU3F2, PPA1, PPARGC1B, PPFIBP1, PPIF, PPIH, PPIL2, PPM1A, PPM1F,
PPM1G, PPM1H, PPM1L, PPME1, PPP1R12A, PPP1R12B, PPP1R13B, PPP1R15B, PPP1R16B, PPP1R2, PPP1R3B, PPP1R3D, PPP1R9B, PPP2CB, PPP2R1A, PPP2R5A, PPP3CB, PPP4C, PPP4R1, PPP6C, PPP6R3, PPTC7, PRDM4, PRDX6, PRELID2,
PRELID3B, PREX1, PRICKLE2, PRIMA1, PRKAA2, PRKAB2, PRKACB, PRKAG2, PRKAR1A, PRKAR2A, PRKCD, PRKCE, PRKCSH, PRKRIP1, PRLR, PRMT2IP, PROM2, PROX1, PRPF40A, PRR13, PRR14L, PRRC2C, PRRX1, PRSS22, PRSS23,
PRTG, PRXL2C, PSAP, PSD3, PSEN1, PSENEN, PSKH1, PSMB5, PSMC3IP, PSMD10, PSMD11, PSMD2, PSMD3, PSME3, PSME3IP1, PSME4, PSMF1, PTCD3, PTCH1, PTDSS1, PTEN, PTGFRN, PTGR3, PTGS2, PTK2B,
PTPA, PTPN1, PTPN11, PTPN14, PTPN4, PTPRF, PTPRJ, PTPRN, PTPRU, PUM1, PURA, PURB, PWWP2A, PXN, PXYLP1, PYCR3, PYGB, PYM1, QARS1, QKI, QPRT, QRICH1, QSER1, QSOX1, QSOX2,
QTRT2, RAB10, RAB11FIP1, RAB11FIP2, RAB11FIP5, RAB12, RAB14, RAB1A, RAB1B, RAB21, RAB22A, RAB31, RAB35, RAB3B, RAB40C, RAB4B, RAB4B-EGLN2, RAB5B, RAB5C, RAB6A, RAB8A, RABGAP1, RAC2, RAD9A, RAE1,
RAF1, RAI14, RALGAPA2, RALGAPB, RAN, RANBP10, RANBP3, RANGAP1, RAP2B, RAPGEF1, RAPGEF6, RAPGEFL1, RAPH1, RARB, RASEF, RASGEF1B, RASSF3, RASSF5, RAVER1, RBM12, RBM14, RBM15B, RBM19, RBM20, RBM22,
RBM25, RBM38, RBM47, RBMS1, RBSN, RBX1, RC3H1, RC3H2, RCE1, RCN1, RCOR1, REEP1, REEP4, REG1A, RELA, RELCH, RELN, REPIN1, REPS2, RER1, RETREG2, REV3L, REXO1, RFC1, RFWD3,
RFX1, RFX7, RGL1, RGMA, RGP1, RGS3, RHBDD2, RHBDF2, RHBDL1, RHEB, RHNO1, RHOB, RHOBTB1, RHOBTB2, RHOJ, RHPN1, RHPN2, RIC1, RICTOR, RIMKLB, RIMOC1, RIMS3, RIPK1, RMI2, RMND5B,
RNASE1, RNASE4, RNASEH2C, RNF111, RNF114, RNF115, RNF123, RNF141, RNF144A, RNF144B, RNF152, RNF166, RNF169, RNF2, RNF216, RNF217, RNF220, RNF24, RNF34, RNF38, RNF43, RNF44, RNF8, RNH1, RNMT,
RNPC3, ROBO4, ROCK2, RORA, RP2, RPA2, RPH3A, RPIA, RPL13, RPL14, RPL23, RPL28, RPL37, RPL7L1, RPLP0, RPP25, RPRD1A, RPRD1B, RPRD2, RPS6KA1, RPS6KA3, RPS6KB2, RPSA, RPTOR, RPUSD1,
RRAGC, RRAGD, RRAS, RREB1, RRM1, RRP1B, RSAD1, RSF1, RTCB, RTF1, RTF2, RTL10, RTL6, RTL8A, RTL8B, RTL8C, RTN3, RTTN, RUBCN, RUNX1, RYBP, SACM1L, SACS, SAFB, SAMD10,
SAMD4A, SAMD8, SAPCD2, SARS1, SART3, SBK1, SBNO1, SC5D, SCAF4, SCAF8, SCAMP3, SCAMP4, SCAP, SCARA3, SCARB1, SCCPDH, SCD, SCN2B, SCOC, SCRN1, SDAD1, SDC1, SDC3, SEC14L1, SEC14L4,
SEC16A, SEC22C, SEC24C, SEC31A, SEC61A1, SECISBP2, SECISBP2L, SEL1L, SELENOI, SELENON, SEMA3B, SEMA3C, SEMA4B, SEMA6A, SEMA6B, SEMA6D, SEMA7A, SENP2, SEPTIN10, SEPTIN11, SEPTIN3, SERF2, SERTAD2, SESN1, SESN2,
SESN3, SET, SETD5, SETD7, SF1, SF3A1, SF3B2, SFXN5, SGCA, SGCB, SGSH, SGTA, SH2B3, SH2D3C, SH3BGRL3, SH3BP4, SH3BP5L, SH3GL1, SH3PXD2A, SH3RF3, SHC3, SHCBP1, SHISA5, SHISAL1, SHOC2,
SHROOM3, SIAH1, SIDT1, SIGMAR1, SIK1, SIK2, SIK3, SIN3A, SIN3B, SINHCAF, SIPA1L3, SIRPA, SIRT7, SIX4, SKI, SKIL, SLAIN2, SLC16A14, SLC18B1, SLC1A2, SLC1A4, SLC1A5, SLC20A1, SLC22A11, SLC22A15,
SLC22A17, SLC23A2, SLC25A10, SLC25A11, SLC25A22, SLC25A23, SLC25A29, SLC25A3, SLC25A32, SLC25A36, SLC25A38, SLC25A39, SLC25A42, SLC25A44, SLC27A1, SLC29A2, SLC29A4, SLC2A1, SLC2A13, SLC2A8, SLC30A1, SLC30A3, SLC30A7, SLC31A1, SLC31A2,
SLC35A3, SLC35B4, SLC35E1, SLC35E2B, SLC35F2, SLC35F5, SLC35H1, SLC36A1, SLC37A4, SLC38A1, SLC38A9, SLC39A1, SLC39A10, SLC39A13, SLC39A14, SLC39A4, SLC39A9, SLC41A1, SLC41A3, SLC44A2, SLC44A5, SLC45A3, SLC4A10, SLC50A1, SLC5A3,
SLC66A1, SLC66A2, SLC67A2, SLC68A1, SLC6A15, SLC6A6, SLC75A1, SLC7A1, SLC7A2, SLC7A5, SLC7A6, SLC7A6OS, SLC8A1, SLC9A1, SLC9A3, SLC9A6, SLC9A8, SLF2, SLFN11, SLK, SLX1A, SLX1B, SMAD1, SMAD2, SMAD3,
SMAD5, SMARCC2, SMARCD1, SMARCD2, SMARCE1, SMG5, SMG7, SMG9, SMIM13, SMIM3, SMOC1, SMPD1, SMPD4, SMURF1, SMYD4, SMYD5, SNAP23, SNAP47, SNAP91, SNCA, SNCB, SNCG, SNIP1, SNN, SNRNP70,
SNRPA1, SNRPC, SNRPN, SNTA1, SNURF, SNX1, SNX11, SNX12, SNX16, SNX19, SNX27, SNX9, SOBP, SOCS1, SOCS3, SOCS5, SOCS7, SON, SORBS1, SORBS2, SORBS3, SORL1, SORT1, SOS2, SOWAHC,
SOX12, SOX13, SOX7, SP1, SP2, SP6, SPARC, SPART, SPATA2L, SPCS3, SPECC1, SPECC1L, SPEN, SPIB, SPIN4, SPINDOC, SPOUT1, SPPL3, SPR, SPRY4, SPRYD3, SPTBN1, SPTBN2, SPTLC1, SPTLC2,
SPTSSB, SPTY2D1, SQSTM1, SRC, SRCAP, SRD5A1, SREBF2, SRF, SRGAP1, SRGAP3, SRM, SRP68, SRP72, SRPK1, SRPRB, SRRM1, SRRM4, SRSF1, SRSF10, SRSF11, SRSF12, SRSF3, SRSF4, SRSF5, SRSF6,
SRSF7, SRXN1, SSBP3, SSH1, SSH2, SSH3, SSR1, SSRP1, SSU72, ST3GAL5, ST3GAL6, ST6GAL1, ST6GALNAC3, STAG2, STARD13, STARD3, STARD3NL, STARD4, STARD7, STAT1, STAT3, STAT5B, STEAP3, STIM1, STK10,
STK11, STK24, STK26, STK35, STK38, STK38L, STK40, STMN1, STRN, STT3B, STUB1, STX16, STX17, STX3, STX6, STXBP1, STXBP2, STXBP3, SUDS3, SUFU, SUGP2, SULF1, SULT4A1, SUN1, SUN2,
SUPT16H, SUPT6H, SURF4, SUSD6, SUV39H1, SUV39H2, SUZ12, SWT1, SYNCRIP, SYNGR2, SYNJ1, SYNJ2, SYNPO, SYNPO2, SYNRG, SYS1-DBNDD2, SZT2, TAB2, TAB3, TACC1, TACC2, TACC3, TACO1, TADA2B, TAF7,
TAFA5, TAGAP, TAGLN2, TAGLN3, TAL1, TAMALIN, TANC2, TAOK1, TAOK2, TAOK3, TARDBP, TATDN2, TAX1BP3, TBC1D10B, TBC1D13, TBC1D14, TBC1D16, TBC1D17, TBC1D20, TBC1D22A, TBC1D24, TBC1D25, TBC1D2B, TBC1D9, TBK1,
TBL1X, TBL1XR1, TBL3, TBPL1, TBX2, TBX3, TCAIM, TCAP, TCF3, TDG, TDP1, TEAD1, TECPR1, TECPR2, TEF, TELO2, TENT4A, TENT4B, TENT5A, TEPSIN, TERF2IP, TES, TET3, TEX2, TEX261,
TFAM, TFAP2A, TFAP2C, TFDP1, TFF3, TFRC, TGFBI, TGFBR1, TGFBR3, TGFBRAP1, TGIF2, TGM2, TGOLN2, THAP11, THAP12, THAP6, THBS2, THEM6, THEMIS2, THOC5, THRA, THRAP3, THRB, THUMPD1, THY1,
TICRR, TIGD5, TIMELESS, TIMM10B, TIMMDC1, TIMP2, TIPE1, TJAP1, TK1, TK2, TLE3, TLE4, TLK1, TLL1, TLN1, TM4SF18, TM6SF1, TM7SF2, TM9SF1, TM9SF3, TMBIM1, TMBIM6, TMCO6, TMED10, TMED3,
TMED5, TMED7, TMED8, TMED9, TMEM109, TMEM11, TMEM115, TMEM121B, TMEM127, TMEM129, TMEM144, TMEM14A, TMEM161B, TMEM167A, TMEM181, TMEM183A, TMEM184A, TMEM184B, TMEM201, TMEM219, TMEM222, TMEM245, TMEM248, TMEM250, TMEM258,
TMEM259, TMEM263, TMEM267, TMEM268, TMEM33, TMEM37, TMEM39B, TMEM43, TMEM50A, TMEM63B, TMEM64, TMEM87A, TMEM87B, TMEM9, TMEM9B, TMPO, TMPPE, TMTC4, TMUB1, TNFAIP1, TNFAIP3, TNFRSF10B, TNFSF9, TNIK, TNPO1,
TNPO2, TNRC6B, TNS1, TOB2, TOLLIP, TOM1L2, TOMM20, TOMM22, TOMM34, TOMM6, TOP3A, TP53I11, TP53INP2, TPGS2, TPM2, TPM3, TPP1, TPPP, TPPP3, TPRG1L, TRA2B, TRABD2A, TRAF3, TRAF4, TRAF7,
TRAK1, TRAM2, TRAPPC10, TRAPPC3, TRAPPC4, TRIB1, TRIM11, TRIM33, TRIM37, TRIML2, TRIOBP, TRIP10, TRMT10A, TRMT112, TRMT2A, TRMT61A, TROAP, TRPC4AP, TRPS1, TSC22D1, TSKU, TSPAN1, TSPAN14, TSPAN17, TSPAN18,
TSPAN3, TSPAN6, TSPAN7, TSPAN9, TSPYL1, TSPYL4, TSPYL5, TSR3, TTC14, TTC19, TTC23, TTC28, TTC4, TTL, TTLL12, TTLL4, TTN, TTPAL, TTYH3, TUB, TUBA1A, TUBA1B, TUBA1C, TUBB4B, TUFT1,
TULP3, TULP4, TUSC3, TVP23B, TWSG1, TXLNA, TXN2, TXNDC15, TXNDC5, TXNIP, TYRO3, U2SURP, UAP1L1, UBA5, UBAC2, UBAP1, UBAP2L, UBE2A, UBE2H, UBE2I, UBE2J1, UBE2K, UBE2L3, UBE2M, UBE2O,
UBE2Q2, UBE2QL1, UBE2R2, UBE2V1, UBE2W, UBE2Z, UBE3C, UBE4A, UBFD1, UBL4A, UBN1, UBN2, UBQLN4, UBR3, UBR5, UBTD1, UBTD2, UBXN2B, UCHL5, UCP2, UGDH, UGGT1, UGT8, UHMK1, ULK1,
UMPS, UNC119B, UNG, UPP1, UQCC1, UQCR10, UQCR11, URGCP, UROS, USB1, USF2, USF3, USP10, USP11, USP14, USP22, USP24, USP3, USP36, USP42, USP9X, UTRN, VAMP2, VAMP8, VANGL1,
VANGL2, VAPB, VASH1, VAT1, VAV2, VCL, VCPIP1, VEZF1, VGLL3, VGLL4, VIM, VMA21, VMP1, VOPP1, VPS25, VPS26A, VPS37B, VPS41, VPS45, VPS4A, VPS53, VSIG10, VTA1, VTI1A, VTI1B,
VWF, WAC, WAPL, WASF2, WASHC4, WASL, WBP1, WBP1L, WBP2, WDCP, WDR18, WDR26, WDR33, WDR36, WDR37, WDR5, WDR82, WDR83OS, WDR91, WDTC1, WIPF1, WNK2, WNK3, WNT5A, WNT5B,
WSB1, WSB2, WWP1, WWP2, WWTR1, XBP1, XIAP, XIRP2, XPC, XPNPEP3, XPO5, XPO6, XPO7, XPR1, XRCC2, XRN1, XRRA1, XXYLT1, YAP1, YARS1, YIF1B, YIPF5, YKT6, YOD1, YPEL5,
YRDC, YTHDF1, YTHDF3, YWHAB, YWHAG, YWHAQ, YY1, Z83844.1, ZBED4, ZBED6, ZBTB10, ZBTB33, ZBTB34, ZBTB35, ZBTB38, ZBTB39, ZBTB40, ZBTB43, ZBTB44, ZBTB47, ZBTB5, ZBTB7A, ZBTB9, ZC3H11A, ZC3H14,
ZC3H4, ZC3H7A, ZC3HAV1L, ZCCHC14, ZCCHC17, ZCCHC2, ZCCHC24, ZCCHC3, ZDHHC16, ZDHHC6, ZDHHC7, ZDHHC8, ZDHHC9, ZER1, ZFAND3, ZFHX2, ZFHX3, ZFP28, ZFP36L1, ZFP36L2, ZFP91, ZFYVE1, ZFYVE26, ZHX1, ZIC5,
ZKSCAN2, ZMAT3, ZMIZ1, ZMYM1, ZNF106, ZNF12, ZNF134, ZNF142, ZNF207, ZNF213, ZNF217, ZNF22, ZNF254, ZNF264, ZNF286A, ZNF346, ZNF37A, ZNF385B, ZNF395, ZNF417, ZNF443, ZNF445, ZNF451, ZNF460, ZNF500,
ZNF501, ZNF503, ZNF511, ZNF511-PRAP1, ZNF512B, ZNF516, ZNF524, ZNF543, ZNF564, ZNF567, ZNF580, ZNF587, ZNF592, ZNF609, ZNF618, ZNF623, ZNF687, ZNF689, ZNF704, ZNF740, ZNF780B, ZNF799, ZNF800, ZNF821, ZNF844,
ZNF90, ZNF91, ZNFX1, ZNRF2, ZNRF3, ZRANB2, ZSCAN22, ZSCAN25, ZSCAN32, ZXDB, ZYG11B, ZYX, ZZZ3
